Organism: Homo sapiens
Source: Harmonizome dataset Pathway Commons Protein-Protein Interactions
Set type: interacting protein
Association: protein-protein associations from low-throughput or high-throughput protein-protein interaction data
Measurement: association by data aggregation

Genes (14):
CNTNAP4, CDKN1A, COPS5, SMURF1, CUL1, UBC, SUMO1, TP53, NRF1, ELAVL1, NEDD8, COPS6, TERF1, TERF2

Set: FBXO21
F-box protein 21. This gene encodes a member of the F-box protein family which is characterized by an approximately 40 amino acid motif, the F-box. The F-box proteins constitute one of the four subunits of ubiquitin protein ligase complex called SCFs (SKP1-cullin-F-box), which function in phosphorylation-dependent ubiquitination. The F-box proteins are divided into 3 classes: Fbws containing WD-40 domains, Fbls containing leucine-rich repeats, and Fbxs containing either different protein-protein interaction modules or no recognizable motifs. The protein encoded by this gene belongs to the Fbxs class. Alternative splicing of this gene generates 2 transcript variants. [provided by RefSeq, Jul 2008] (NCBI Entrez Gene Database, 23014)
Link: http://www.ncbi.nlm.nih.gov/gene/23014
